Organism: Mus musculus
Source: MSigDB 2026.2.Mm, Mammalian Phenotype Ontology

Members (229):
Abcb10, Actg1, Adamts3, Adar, Ago2, Aip, Akt1, Alas2, Anapc15, Ank1, Ankmy2, Aph1a, Arap3, Arid3a, Ate1, Atp13a1, Atp23, Birc6, Blm, Bltp1, Brd1, Cbfb, Ccbe1, Cdc42bpb, Cdh1,
Cdh5, Cep55, Chchd1, Chd2, Coa5, Col5a2, Cox5b, Cox7c, Cpd, Crebbp, Crkl, Cul4b, Cyp21a1, Dbt, Ddrgk1, Dhfr, Diaph3, Dpf2, E2f4, Edaradd, Eif4b, Eif4enif1, Eloa, Elp1, Ern1,
Exoc6, F2, F3, F5, Fbxo45, Fbxw7, Fermt3, Fgf9, Fkbp1a, Fshr, Fst, Fubp1, Gata1, Gata4, Gfi1b, Ggnbp2, Gjb3, Glmn, Gna13, Grk2, Gsc, Gskip, Gt(ROSA)26Sor, Gtf2ird1, Hap1,
Hk1, Hlx, Hoxb4, Hspa5, Icmt, Ikzf1, Ilk, Inpp5a, Itgb1, Jag1, Jak2, Jmjd6, Jup, Kat6a, Katnal1, Kit, Kitl, Klf1, Klf6, Kras, Krt9, Lama4, Lhx2, Lig1, Lipt1,
Lipt2, Lmf1, Lmo2, Lmo4, Lpl, Lsr, Ly6e, Maea, Map2k4, Mapk14, Mapk7, Mcm3, Mdm4, Mecr, Med1, Med31, Meis1, Mgat1, Mmachc, Morf4l1, Mthfd2, Myb, Myh11, Myo18a, Ncoa6,
Ncor1, Nf1, Nfatc1, Nfe2, Nfe2l1, Npm1, Nprl3, Nsdhl, P4ha1, Pak4, Paxip1, Pbx1, Pck1, Pdcd10, Pdgfrb, Pds5b, Piezo1, Pigq, Pinx1, Pkd1, Pkmyt1, Pknox1, Plk2, Plvap, Pnpla6,
Polb, Pou2f1, Ppp1r15b, Ppp2r5c, Prdm6, Prkdc, Pros1, Psph, Ptger4, Ptprb, Rad9a, Raf1, Rasa3, Rasip1, Rb1, Rb1cc1, Rhbdf1, Rpl5, Rsu1, Runx1t1, Rxra, Samd1, Scg5, Scnn1g, Senp1,
Shmt2, Slc11a2, Slc13a4, Slc19a1, Slc20a1, Slc25a1, Slc25a37, Slc40a1, Slc4a1, Slc4a4, Smad7, Snx3, Sod2, Spta1, Srsf5, St14, Stxbp5l, Sufu, Syna, Tab2, Tal1, Tbk1, Tcf21, Tfpi, Tfrc,
Tll1, Tmcc2, Tmem209, Tmod3, Tmprss6, Tnip1, Tnrc6a, Tph1, Trf, Trim71, Trp53, Tsc1, Tsc2, Ttc7, Tulp3, Ubn2, Ubp1, Wdfy3, Xbp1, Xirp2, Xpa, Ybx1, Yy1, Zfp148, Zfp36l2,
Zfp91, Zfpm1, Zfpm2, Zmiz1

Set: MP_PALLOR
an unnatural paleness to the skin, generally attributable to anemia
Exact source: MP:0003717
